Organism: Canis lupus familiaris
Source: Gene Ontology annotations
Aspect: biological process
Evidence codes: IBA biological aspect of ancestor; IEA electronic annotation

Genes annotated directly (1):
- WHAMM (WASP homolog associated with actin, golgi membranes and microtubules): involved in, IBA; IEA

Genes annotated directly: involved in, IEA; IBA (10):
A0A8I3N5B8, A0A8I3NDN5, A0A8I3PAF9, A0A8I3PW96, ARPC1A, ARPC1B, ARPC3, ARPC5, ARPC5L, WASHC1

Genes annotated directly: involved in, IEA (8):
JMY, ARPC4, A0A8I3S585, TRIM27, ARPC2, ACTR2, MAGEL2, WIPF3

GO term: Arp2/3 complex-mediated actin nucleation
The actin nucleation process in which actin monomers combine to form a new branch on the side of an existing actin filament; mediated by the Arp2/3 protein complex and its interaction with other proteins.
Identifier: GO:0034314
Synonyms: actin filament branch nucleation; branched actin filament nucleation
Parent terms: is a actin nucleation
